Set: mmu-miR-669i
Species: Mus musculus
Database: Enrichr library miRTarBase 2017
Set type: experimentally supported targets of a microRNA
Resource: http://mirtarbase.mbc.nctu.edu.tw/

Genes (26):
- Ccdc82 (coiled-coil domain containing 82)
- Cdk12 (cyclin dependent kinase 12)
- Gskip (GSK3B interacting protein)
- Wnt7a (WNT family member 7A)
- ZNF567
- Il5ra (interleukin 5 receptor, alpha)
- Grhl3 (grainyhead like transcription factor 3)
- Cysltr1 (cysteinyl leukotriene receptor 1)
- Abca6 (ATP-binding cassette, sub-family A member 6)
- Dnm3 (dynamin 3)
- Fndc1 (fibronectin type III domain containing 1)
- Tnrc6b (trinucleotide repeat containing 6b)
- Igf2 (insulin-like growth factor 2)
- Ikzf2 (IKAROS family zinc finger 2)
- Fbxl17 (F-box and leucine-rich repeat protein 17)
- Tll1 (tolloid-like)
- Ttc7 (tetratricopeptide repeat domain 7)
- Slc1a2 (solute carrier family 1 (glial high affinity glutamate transporter), member 2)
- Gjc3 (gap junction protein, gamma 3)
- Akap7 (A kinase anchor protein 7)
- Irx2 (Iroquois homeobox 2)
- TNFRSF10A
- Usp6nl (USP6 N-terminal like)
- Tbx22 (T-box 22)
- Cd200r1 (CD200 receptor 1)
- Zfp92 (zinc finger protein 92)
